Organism: Homo sapiens
Source: CellMarker 2.0
Tissue: Undefined
Condition: Brain Cancer

Marker genes (1):
- PROM1 (prominin 1): reported as CD133; review (PMID 19016515, 26516409)

Cell type: Cancer stem cell, Undefined, Brain Cancer
Papers: Stem cell markers: insights from membrane proteomics?. Proteomics 2008 (PMID 19016515) | Therapies targeting cancer stem cells: Current trends and future challenges. World journal of stem cells 2015 (PMID 26516409)
